# CUACUGC

Organism: Gallus gallus
Source: miEAA, miRBase Seed family mature

microRNAs (1):
- gga-miR-12264-5p
